Organism: Homo sapiens
Source: Gene Ontology annotations
Aspect: biological process
Evidence codes: IBA biological aspect of ancestor; IDA direct assay; IEA electronic annotation; IMP mutant phenotype; ISS sequence or structural similarity; NAS non-traceable author statement; TAS traceable author statement

Genes annotated directly (18):
- CEBPA (CCAAT enhancer binding protein alpha): involved in, NAS PMID:15664994; IBA; IEA
- CEBPE (CCAAT enhancer binding protein epsilon): involved in, IBA; IEA
- CSF2 (colony stimulating factor 2): involved in, IBA
- IFI16 (interferon gamma inducible protein 16): involved in, NAS PMID:7536752
- KAT6A (lysine acetyltransferase 6A): involved in, IDA PMID:11742995
- KAT8 (lysine acetyltransferase 8): involved in, IDA PMID:11742995
- NBEAL2 (neurobeachin like 2): involved in, IEA
- NCOA6 (nuclear receptor coactivator 6): involved in, IDA PMID:11302752
- PIR (pirin): involved in, IEA
- PRDX3 (peroxiredoxin 3): involved in, ISS
- PRKX (protein kinase cAMP-dependent X-linked catalytic subunit): involved in, IDA PMID:9860982
- RASGRP4 (RAS guanyl releasing protein 4): involved in, TAS PMID:11880369
- RUNX1 (RUNX family transcription factor 1): involved in, IDA PMID:11742995
- SNRK (SNF related kinase): involved in, TAS PMID:12234663
- TET2 (tet methylcytosine dioxygenase 2): involved in, IMP PMID:21057493; IBA; IEA
- TIRAP (TIR domain containing adaptor protein): involved in, ISS
- ZBTB16 (zinc finger and BTB domain containing 16): involved in, TAS PMID:9294197
- ZFPM1 (zinc finger protein, FOG family member 1): involved in, IEA

Further genes annotated to more specific terms (206):
ABCB10, ACIN1, ACTN1, AHSP, ALAS2, ANXA2, APP, ARID3C, ATP5IF1, ATP6AP1, BAP1, BATF, BATF2, BATF3, BLVRB, BMP2, BMP4, CAMK4, CASP3, CASP8, CASP9, CBFA2T3, CCL19, CCN4, CCR7,
CD4, CD81, CDC42, CDIN1, CDK5RAP3, CDKN2B, CEBPB, CEBPG, CFLAR, CIB1, CLEC1B, CLPB, CSF1, CSF1R, CSF3, DCSTAMP, DHRS2, DMTN, DYRK3, EFNA2, EPAS1, EPHA2, EPO, EVI2B, F2RL1,
FARP2, FLNA, FLVCR1, FOXP1, FTH1, FTL, G6PD, GAB2, GATA1, GATA2, GATA3, GLO1, GLRX5, GP1BA, GP1BB, GP5, GP9, GPR183, HBA1, HBB, HBD, HBE1, HBG1, HBG2, HBM,
HBQ1, HBZ, HCLS1, HEATR3, HIPK2, HLA-DRB1, HSCB, HSPA9, ID2, IFNG, IGHE, IGSF23, IKZF1, IL11, IL11RA, IL15, IL1A, IL1B, IL1R2, IL1RAP, IL20, IL20RA, IL20RB, IL31RA, IL33,
IL33R, IL34, IL4, IL6ST, INHA, INHBA, IREB2, ITGA9, ITGB1, JAGN1, JAK2, KCNQ1, KDM1A, KIT, KLF1, KMT2E, LBR, LEF1, LIF, LYAR, LYN, MAF, MAPK14, MED1, MEF2C,
MFHAS1, MIMS2, MMP9, MPIG6B, MPL, MT1G, MXRA7, MYB, MYH9, NCKAP1L, NCOA4, NEMP1, NPM1, NR3C1, NRROS, OCSTAMP, OSCAR, OSTM1, P2RX5, PARP1, PDE1B, PDE2A, PIK3CD, PIP4K2A, PLEK2,
PPARG, PRTN3, PTPN2, PTPRJ, QKI, RACGAP1, RCOR1, RPS14, RPS19, RXRA, SBNO2, SELENOW, SH2B3, SH3PXD2A, SIRT1, SLC1A5, SLC25A38, SLC25A40, SLC25A5, SLC4A2, SMIM1, SNX10, SOCS1, SPI1, SRC,
SRP54, STAT5A, TAL1, TAOK3, TCTA, TF, TFRC, TGFBR2, TGFBR3, THOC5, THPO, TLR2, TNFRSF11A, TNFSF11, TPM4, TRAF6, TREM2, TSPO2, TUBB1, TYROBP, UBA5, UBD, UCP2, UFL1, VEGFA,
VPS33A, VPS33B, VPS54, WDR1, ZBTB7A, ZNF385A

GO term: myeloid cell differentiation
The process in which a relatively unspecialized myeloid precursor cell acquires the specialized features of any cell of the myeloid leukocyte, megakaryocyte, thrombocyte, or erythrocyte lineages.
Identifier: GO:0030099
Parent terms: is a cell differentiation; part of hemopoiesis
Child terms with annotated genes: myeloid leukocyte differentiation (116); thrombocyte differentiation (1); erythrocyte differentiation (74); megakaryocyte differentiation (24); platelet formation (17); myeloid cell development (45)
